Organism: Bos taurus
Source: Gene Ontology annotations
Aspect: biological process
Evidence codes: IBA biological aspect of ancestor; IEA electronic annotation; ISS sequence or structural similarity

Genes annotated directly (4):
- ATAD1 (ATPase family AAA domain containing 1): involved in, ISS
- DRD1 (dopamine receptor D1): involved in, ISS
- NRXN1 (neurexin 1): involved in, IBA
- PTN (pleiotrophin): involved in, ISS

Genes annotated directly: involved in, IEA (14):
- CIC (capicua transcriptional repressor)
- STRA6 (signaling receptor and transporter of retinol STRA6)
- NPAS4 (neuronal PAS domain protein 4)
- YTHDF1 (YTH N6-methyladenosine RNA binding protein F1)
- ATXN1L (ataxin 1 like)
- CNTNAP2 (contactin associated protein 2)
- SHANK2 (SH3 and multiple ankyrin repeat domains 2)
- RELN (reelin)
- NLGN3 (neuroligin 3)
- ATXN1 (ataxin 1)
- SLC8A3 (solute carrier family 8 member A3)
- NTRK2 (neurotrophic receptor tyrosine kinase 2)
- CHRNB2 (cholinergic receptor nicotinic beta 2 subunit)
- SLC8A2 (solute carrier family 8 member A2)

Further genes annotated to more specific terms (20):
MAPK8IP2 TUBA1A DRD2 HTT NRXN2 GPR88 SLC1A1 SYNPO CLSTN2 SHANK1 MAP1A CHRD NETO1 NDRG4 PLN EN1 DEAF1 NOG LGMN FOXB1

GO term: learning
Any process in an organism in which a relatively long-lasting adaptive behavioral change occurs as the result of experience.
Identifier: GO:0007612
Parent terms: is a learning or memory
Child terms with annotated genes: associative learning (17); nonassociative learning (2); motor learning (2); observational learning (4)
